Rbbp4 (retinoblastoma binding protein 4, chromatin remodeling factor)
Mus musculus, RegNetwork

Targets (90):
Aicda, Bap1, Bmi1, Cbx2, Cbx4, Cbx5, Cenpa, Cenph, Cenpi, Cenpk, Cenpn, Cenpo, Cenpp, Cenpu, Chaf1a, Csnk2a1, Dyrk1a, E2f1, E2f4, E2f5, Eed, Epop, Esrrb, Ezh1, Ezh2,
Gata1, Gatad2a, H3c10, H3c14, H3f3a, Hdac1, Hdac10, Hdac11, Hdac2, Hdac4, Hdac6, Hdac7, Hdac8, Hmgxb4, Hr, Ing2, Itgb3bp, Jarid2, Kdm2b, Knl1, L3mbtl2, Lin37, Lin54, Lin9, Lmna,
Mbd2, Mbd3, Mis18bp1, Morf4l1, Mta2, Mta3, Mtf2, Nanog, Npm1, Pcgf1, Pcgf6, Pcna, Phc1, Phc2, Phf12, Phf21a, Rbbp7, Rbl1, Rbl2, Ring1, Rnf2, Rsf1, Runx1, Ruvbl1, Sall1,
Sall4, Sap18, Sap30, Satb2, Sox2, Suds3, Suv39h1, Suz12, Tcf3, Tfcp2l1, Tfdp2, Top2a, Trp53, Yy1, Zfp217
